anterior/posterior pattern specification
Xenopus laevis, Gene Ontology annotations

The regionalization process in which specific areas of cell differentiation are determined along the anterior-posterior axis. The anterior-posterior axis is defined by a line that runs from the head or mouth of an organism to the tail or opposite end of the organism.

Identifier: GO:0009952
Parent terms: is a regionalization
Child terms with annotated genes: somitogenesis (5); anterior region determination (2); anterior/posterior axis specification (22); forebrain anterior/posterior pattern specification (2); rostrocaudal neural tube patterning (6); neural plate anterior/posterior regionalization (2)
Aspect: biological process
Evidence codes: IEA electronic annotation; IEP expression pattern; IMP mutant phenotype; ISS sequence or structural similarity

Genes annotated directly (18):
- usp16.L (ubiquitin specific peptidase 16 L homeolog): acts upstream of or within, IMP PMID:17914355
- nlk.2.S (nemo-like kinase, gene 2 S homeolog): acts upstream of or within, IMP PMID:12047350; IMP PMID:17785444
- zic2.S (Zic family member 2 S homeolog): acts upstream of or within, ISS
- nr6a1.S (nuclear receptor subfamily 6 group A member 1 S homeolog): acts upstream of or within, IMP PMID:10349627
- celsr1.S (cadherin EGF LAG seven-pass G-type receptor 1 S homeolog): acts upstream of or within, IEA
- c2h2orf49.L (chromosome 2 C2orf49 homolog L homeolog): acts upstream of or within, IEP PMID:16680723
- meis3.L (Meis homeobox 3 L homeolog): acts upstream of or within, IMP PMID:10096059
- crx.L (cone-rod homeobox L homeolog): acts upstream of or within, IMP PMID:10940620
- mef2a.L (myocyte enhancer factor 2A L homeolog): acts upstream of or within, IMP PMID:17785444
- dll3.L (delta like canonical Notch ligand 3 L homeolog): acts upstream of or within, IEA
- notch2.S (notch 2 S homeolog): acts upstream of or within, IEA
- crx.S (cone-rod homeobox S homeolog): acts upstream of or within, IMP PMID:10940620; ISS
- lhx1.L (LIM homeobox 1 L homeolog): acts upstream of or within, IMP PMID:10913356; IMP PMID:12530965; IMP PMID:9023353; ISS
- igfbp5.L (insulin like growth factor binding protein 5 L homeolog): acts upstream of or within, IMP PMID:11709186
- zic2.L (Zic family member 2 L homeolog): acts upstream of or within, IMP PMID:16207750
- gdf3.S (growth differentiation factor 3 S homeolog): acts upstream of or within, IMP PMID:10068640
- hhex.L (hematopoietically expressed homeobox L homeolog): acts upstream of or within, IEP PMID:10508583; IMP PMID:12464432; IMP PMID:16936074
- meis3.S (Meis homeobox 3 S homeolog): acts upstream of or within, ISS

Further genes annotated to more specific terms (31):
- aldh1a2.L (aldehyde dehydrogenase 1 family member A2 L homeolog)
- ccdc88c.L (coiled-coil domain containing 88C L homeolog)
- cer1.S (cerberus 1, DAN family BMP antagonist S homeolog)
- ctnnb1.L (catenin beta 1 L homeolog)
- dhrs3.L (dehydrogenase/reductase (SDR family) member 3 L homeolog)
- dvl1.L (dishevelled segment polarity protein 1 L homeolog)
- dvl2.L (dishevelled segment polarity protein 2 L homeolog)
- edil3.L (EGF like repeats and discoidin domains 3 L homeolog)
- fgf2.L (fibroblast growth factor 2 L homeolog)
- foxa4.L (forkhead box A4 L homeolog)
- foxb1.S (forkhead box B1 S homeolog)
- grem1.L (gremlin 1, DAN family BMP antagonist L homeolog)
- hes7.L (hairy and enhancer of split 7, gene 1 L homeolog)
- irx1.L (iroquois homeobox 1 L homeolog)
- irx1.S (iroquois homeobox 1 S homeolog)
- mak.L (male germ cell associated kinase L homeolog)
- pgat.L (Primordial germ cell-associated transcript protein L homeolog)
- pld6.S (phospholipase D family member 6 S homeolog)
- pou5f3.2.L (POU class 5 homeobox 3, gene 2 L homeolog)
- pou5f3.3.L (POU class 5 homeobox 3, gene 3 L homeolog)
- prickle1.L (prickle planar cell polarity protein 1 L homeolog)
- prickle1.S (prickle planar cell polarity protein 1 S homeolog)
- ripply2.2.S (ripply2 homolog, gene 2 S homeolog)
- ripply2.S (ripply transcriptional repressor 2 S homeolog)
- ror2.L (receptor tyrosine kinase like orphan receptor 2 L homeolog)
- smad6.L (SMAD family member 6 L homeolog)
- tdrd5.L (tudor domain containing 5 L homeolog)
- tert.L (telomerase reverse transcriptase L homeolog)
- tshz1.L (teashirt zinc finger homeobox 1 L homeolog)
- wnt1.L (Wnt family member 1 L homeolog)
- wnt8a.L (Wnt family member 8A L homeolog)
